Gene set: Scavenging of heme from plasma
Species: Homo sapiens
Database: Harmonizome dataset Reactome Pathways 2014
Link: http://www.reactome.org/PathwayBrowser/#/R-HSA-2168880
Set type: pathway

Genes (44):
- ALB (albumin)
- AMBP (alpha-1-microglobulin/bikunin precursor)
- APOA1 (apolipoprotein A1)
- APOL1 (apolipoprotein L1)
- CD163 (CD163 molecule)
- HBA1 (hemoglobin subunit alpha 1)
- HBB (hemoglobin subunit beta)
- HP (haptoglobin)
- HPR (haptoglobin-related protein)
- HPX (hemopexin)
- IGHA1 (immunoglobulin heavy constant alpha 1)
- IGHA2 (immunoglobulin heavy constant alpha 2 (A2m marker))
- IGHV7-81 (immunoglobulin heavy variable 7-81 (non-functional))
- IGKC (immunoglobulin kappa constant)
- IGKV1-5 (immunoglobulin kappa variable 1-5)
- IGKV4-1 (immunoglobulin kappa variable 4-1)
- IGLC1 (immunoglobulin lambda constant 1)
- IGLC2 (immunoglobulin lambda constant 2)
- IGLC3 (immunoglobulin lambda constant 3 (Kern-Oz+ marker))
- IGLC6 (immunoglobulin lambda constant 6)
- IGLC7 (immunoglobulin lambda constant 7)
- IGLV1-36 (immunoglobulin lambda variable 1-36)
- IGLV1-40 (immunoglobulin lambda variable 1-40)
- IGLV1-44 (immunoglobulin lambda variable 1-44)
- IGLV10-54 (immunoglobulin lambda variable 10-54)
- IGLV11-55 (immunoglobulin lambda variable 11-55 (non-functional))
- IGLV2-11 (immunoglobulin lambda variable 2-11)
- IGLV2-18 (immunoglobulin lambda variable 2-18)
- IGLV2-23 (immunoglobulin lambda variable 2-23)
- IGLV2-33 (immunoglobulin lambda variable 2-33 (non-functional))
- IGLV3-12 (immunoglobulin lambda variable 3-12)
- IGLV3-16 (immunoglobulin lambda variable 3-16)
- IGLV3-22 (immunoglobulin lambda variable 3-22)
- IGLV3-25 (immunoglobulin lambda variable 3-25)
- IGLV3-27 (immunoglobulin lambda variable 3-27)
- IGLV4-3 (immunoglobulin lambda variable 4-3)
- IGLV4-60 (immunoglobulin lambda variable 4-60)
- IGLV4-69 (immunoglobulin lambda variable 4-69)
- IGLV5-37 (immunoglobulin lambda variable 5-37)
- IGLV5-45 (immunoglobulin lambda variable 5-45)
- IGLV7-43 (immunoglobulin lambda variable 7-43)
- IGLV7-46 (immunoglobulin lambda variable 7-46)
- IGLV8-61 (immunoglobulin lambda variable 8-61)
- LRP1 (LDL receptor related protein 1)
